Organism: Homo sapiens
Source: miEAA, GO Annotations indirect mature

microRNAs (2):
- hsa-miR-7-5p
- hsa-miR-21-5p

microRNA set: negative regulation of oligodendrocyte progenitor proliferation (GO:0070446)
